Negative Regulation of Interleukin-1-Mediated Signaling Pathway (GO:2000660)
Homo sapiens, Enrichr library GO Biological Process 2026

Set type: genes annotated to a Gene Ontology biological process
Resource: http://www.geneontology.org/

Genes (11):
- IL1A (interleukin 1 alpha)
- IL1B (interleukin 1 beta)
- IL1R1 (interleukin 1 receptor type 1)
- IL1R2 (interleukin 1 receptor type 2)
- IL1RAP (interleukin 1 receptor accessory protein)
- IL1RN (interleukin 1 receptor antagonist)
- IL6 (interleukin 6)
- OTUD4 (OTU deubiquitinase 4)
- PYDC1 (pyrin domain containing 1)
- TAX1BP1 (Tax1 binding protein 1)
- ZNF675 (zinc finger protein 675)
